GO term: arachidonate 11,12-epoxygenase activity
Species: Mus musculus
Database: Gene Ontology annotations
Description: Catalysis of an NADPH- and oxygen-dependent reaction that converts arachidonic acid to cis-11,12-epoxyeicosatrienoic acid.
Identifier: GO:0008405
Synonyms: arachidonic acid 11,12-epoxygenase activity
Parent terms: is a arachidonate epoxygenase activity
Aspect: molecular function
Evidence codes: EXP inferred from experiment; IDA direct assay; IEA electronic annotation; ISO sequence orthology

Genes annotated directly (6):
- Cyp1a1 (cytochrome P450, family 1, subfamily a, polypeptide 1): enables, IEA
- Cyp1b1 (cytochrome P450, family 1, subfamily b, polypeptide 1): enables, IEA
- Cyp2c23 (cytochrome P450, family 2, subfamily c, polypeptide 23): enables, ISO; IEA
- Cyp2c38 (cytochrome P450, family 2, subfamily c, polypeptide 38): enables, IDA PMID:9721182; IEA; ISO
- Cyp2c39 (cytochrome P450, family 2, subfamily c, polypeptide 39): enables, IDA PMID:9721182; IEA; ISO
- Cyp4a14 (cytochrome P450, family 4, subfamily a, polypeptide 14): enables, EXP PMID:17112342

Genes annotated directly: enables, ISO (11):
Cyp2c29, Cyp2c37, Cyp2c50, Cyp2j11, Cyp2j12, Cyp2j13, Cyp2j5, Cyp2j6, Cyp2j7, Cyp2j8, Cyp2j9
